PDK1 (pyruvate dehydrogenase kinase 1)
Homo sapiens, KEA3, PhosD.All library

Content: substrates predicted by PhosD

Predicted substrates (115):
- PRKCZ (protein kinase C zeta)
- PDPK1 (3-phosphoinositide dependent protein kinase 1)
- BTK (Bruton tyrosine kinase)
- HSP90AA1 (heat shock protein 90 alpha family class A member 1)
- CAMK2A (calcium/calmodulin dependent protein kinase II alpha)
- EEF2K (eukaryotic elongation factor 2 kinase)
- MST1R (macrophage stimulating 1 receptor)
- CDK1 (cyclin dependent kinase 1)
- PHLPP1 (PH domain and leucine rich repeat protein phosphatase 1)
- MAPK9 (mitogen-activated protein kinase 9)
- MAP3K2 (mitogen-activated protein kinase kinase kinase 2)
- APPL1 (adaptor protein, phosphotyrosine interacting with PH domain and leucine zipper 1)
- PRKCQ (protein kinase C theta)
- PIK3CA (phosphatidylinositol-4,5-bisphosphate 3-kinase catalytic subunit alpha)
- GRB10 (growth factor receptor bound protein 10)
- GSK3B (glycogen synthase kinase 3 beta)
- PAK6 (p21 (RAC1) activated kinase 6)
- MAP2K4 (mitogen-activated protein kinase kinase 4)
- CAMKK1 (calcium/calmodulin dependent protein kinase kinase 1)
- PLD2 (phospholipase D2)
- NUMB (NUMB endocytic adaptor protein)
- DAB2 (DAB adaptor protein 2)
- IRS1 (insulin receptor substrate 1)
- GSK3A (glycogen synthase kinase 3 alpha)
- SH2B2 (SH2B adaptor protein 2)
- ANKS1B (ankyrin repeat and sterile alpha motif domain containing 1B)
- PRKACA (protein kinase cAMP-activated catalytic subunit alpha)
- CHUK (component of inhibitor of nuclear factor kappa B kinase complex)
- PDGFRB (platelet derived growth factor receptor beta)
- CSK (C-terminal Src kinase)
- SRPK1 (SRSF protein kinase 1)
- TRIB3 (tribbles pseudokinase 3)
- PDHA1 (pyruvate dehydrogenase E1 subunit alpha 1)
- MARK2 (microtubule affinity regulating kinase 2)
- MAPK3 (mitogen-activated protein kinase 3)
- NF2 (NF2, moesin-ezrin-radixin like (MERLIN) tumor suppressor)
- ILK (integrin linked kinase)
- GULP1 (GULP PTB domain containing engulfment adaptor 1)
- PRKCE (protein kinase C epsilon)
- ARHGEF2 (Rho/Rac guanine nucleotide exchange factor 2)
- EPHA2 (EPH receptor A2)
- LYN (LYN proto-oncogene, Src family tyrosine kinase)
- CSNK2A1 (casein kinase 2 alpha 1)
- SGK2 (serum/glucocorticoid regulated kinase 2)
- EPS8 (EGFR pathway substrate 8, signaling adaptor)
- TNS2 (tensin 2)
- PDGFRA (platelet derived growth factor receptor alpha)
- EGFR (epidermal growth factor receptor)
- PTK2B (protein tyrosine kinase 2 beta)
- PDK1 (pyruvate dehydrogenase kinase 1)
- IRAK1 (interleukin 1 receptor associated kinase 1)
- MAPK14 (mitogen-activated protein kinase 14)
- MAP3K11 (mitogen-activated protein kinase kinase kinase 11)
- HSP90AB1 (heat shock protein 90 alpha family class B member 1)
- PDK4 (pyruvate dehydrogenase kinase 4)
- KDR (kinase insert domain receptor)
- AKT1 (AKT serine/threonine kinase 1)
- TLN1 (talin 1)
- MAPK8IP1 (mitogen-activated protein kinase 8 interacting protein 1)
- PTK2 (protein tyrosine kinase 2)
- CLK2 (CDC like kinase 2)
- PKN1 (protein kinase N1)
- PDK2 (pyruvate dehydrogenase kinase 2)
- STK11 (serine/threonine kinase 11)
- RPS6KB1 (ribosomal protein S6 kinase B1)
- ARHGEF7 (Rho guanine nucleotide exchange factor 7)
- MAPKAPK2 (MAPK activated protein kinase 2)
- SGK1 (serum/glucocorticoid regulated kinase 1)
- PDK3 (pyruvate dehydrogenase kinase 3)
- WNK4 (WNK lysine deficient protein kinase 4)
- YES1 (YES proto-oncogene 1, Src family tyrosine kinase)
- MTOR (mechanistic target of rapamycin kinase)
- STK3 (serine/threonine kinase 3)
- PAK1 (p21 (RAC1) activated kinase 1)
- SBF1 (SET binding factor 1)
- GAB2 (GRB2 associated binding protein 2)
- PRKDC (protein kinase, DNA-activated, catalytic subunit)
- NEK6 (NIMA related kinase 6)
- MAPK1 (mitogen-activated protein kinase 1)
- STK4 (serine/threonine kinase 4)
- LRRK2 (leucine rich repeat kinase 2)
- PRKCB (protein kinase C beta)
- RPS6KB2 (ribosomal protein S6 kinase B2)
- DAB2IP (DAB2 interacting protein)
- DOK1 (docking protein 1)
- ITGB3 (integrin subunit beta 3)
- CHEK1 (checkpoint kinase 1)
- MAP3K8 (mitogen-activated protein kinase kinase kinase 8)
- PHLPP2 (PH domain and leucine rich repeat protein phosphatase 2)
- PTPN13 (protein tyrosine phosphatase non-receptor type 13)
- PLCG1 (phospholipase C gamma 1)
- DAB1 (DAB adaptor protein 1)
- SYK (spleen associated tyrosine kinase)
- TBC1D4 (TBC1 domain family member 4)
- PREX1 (phosphatidylinositol-3,4,5-trisphosphate dependent Rac exchange factor 1)
- ARHGEF6 (Rac/Cdc42 guanine nucleotide exchange factor 6)
- TRIB2 (tribbles pseudokinase 2)
- PRKCI (protein kinase C iota)
- RABGAP1 (RAB GTPase activating protein 1)
- MAPK8 (mitogen-activated protein kinase 8)
- RGS12 (regulator of G protein signaling 12)
- SHC1 (SHC adaptor protein 1)
- SRC (SRC proto-oncogene, non-receptor tyrosine kinase)
- SGK3 (serum/glucocorticoid regulated kinase family member 3)
- BRAF (B-Raf proto-oncogene, serine/threonine kinase)
- RAF1 (Raf-1 proto-oncogene, serine/threonine kinase)
- PRKCD (protein kinase C delta)
- MAP3K5 (mitogen-activated protein kinase kinase kinase 5)
- RPS6KA3 (ribosomal protein S6 kinase A3)
- RPS6KA1 (ribosomal protein S6 kinase A1)
- PKN2 (protein kinase N2)
- AKT3 (AKT serine/threonine kinase 3)
- HECW2 (HECT, C2 and WW domain containing E3 ubiquitin protein ligase 2)
- IKBKB (inhibitor of nuclear factor kappa B kinase subunit beta)
- ERBB3 (erb-b2 receptor tyrosine kinase 3)
